# CAA codon-amino acid adaptor activity

Organism: Candida albicans SC5314
Source: Gene Ontology annotations
Aspect: molecular function
Evidence codes: ISM sequence model; ISS sequence or structural similarity

A triplet codon-amino acid adaptor activity that recognizes a CAA codon.

Genes annotated directly (5):
- tQ(UUG)1 (tRNA-Gln): enables, ISM PMID:9023104
- tQ(UUG)3 (tRNA-Gln): enables, ISM PMID:9023104
- tQ(UUG)4 (tRNA-Gln): enables, ISM PMID:9023104
- tQ(UUG)5 (tRNA-Gln): enables, ISM PMID:9023104
- tQ(UUG)6mt: enables, ISM PMID:9023104; ISS PMID:15449175

Identifier: GO:0033427
Parent terms: is a triplet codon-amino acid adaptor activity
